Compound: 1-Methylhistamine
Species: Homo sapiens
Database: DSigDB
Evidence: ChEMBL activity

Targets (1):
- EHMT2 (euchromatic histone lysine methyltransferase 2): Potency 7943.3 nM
